InterPro Domains 2019
Organism: Homo sapiens
Source: Enrichr
Each entry lists genes whose proteins contain a domain or belong to a family.

Zinc-binding domain: RTP5, ZCCHC24, RTP3, RTP4, RTP1, RTP2, ZAR1L, ZAR1
bMERB domain: EHBP1, MICALL1, EHBP1L1, MICALL2, MICAL1, MICAL3, MICAL2, BMERB1
cAMP-dependent protein kinase regulatory subunit, dimerization-anchoring domain: CABYR, PRKAR1B, PRKAR1A, PRKAR2B, PRKAR2A, SPA17, RIIAD1
p21 activated kinase binding domain: PAK2, PAK1, PAK4, PAK3, PAK6, PAK5
